Relations of Homo sapiens KLHL20 in curated interaction databases, through Pathway Commons

KLHL20 interacts with ACTA1 (BioGRID/HPRD) [PMID 14668487]; ADSL (IntAct/BioGRID) [PMID 26186194, 28514442]; ARHGEF12 (BioGRID) [PMID 21670212]; ATG9A (BioGRID) [PMID 32296183]; ATN1 (IntAct) [PMID 32814053]; ATXN1 (IntAct) [PMID 32814053]; ATXN2L (BioGRID) [PMID 26186194]; ATXN3 (IntAct) [PMID 32814053]; BAG6 (IntAct) [PMID 32814053]; BAZ1B (BioGRID) [PMID 33961781]; BCL2L1 (BioGRID) [PMID 33961781]; BCL6 (BioGRID) [PMID 32296183]; BEX1 (BioGRID) [PMID 32296183]; BEX2 (BioGRID) [PMID 32296183]; BRD2 (BioGRID) [PMID 33961781]; BRD4 (BioGRID) [PMID 33961781]; BUD31 (BioGRID) [PMID 33961781]; C16orf74 (BioGRID) [PMID 33961781]; C1orf216 (BioGRID) [PMID 32296183]; C21orf58 (BioGRID) [PMID 32296183]; CBX5 (BioGRID) [PMID 33961781]; CCDC7 (IntAct/BioGRID) [PMID 30021884]; CDKL5 (IntAct/BioGRID) [PMID 26186194, 28514442]; CEP126 (IntAct/BioGRID/HPRD) [PMID 16169070]; CEP97 (BioGRID) [PMID 30404837].
KLHL20 interacts with CHTOP (BioGRID) [PMID 33961781]; CIDEC (BioGRID) [PMID 32296183]; CIMIP1 (BioGRID) [PMID 32296183]; CKAP5 (BioGRID) [PMID 26186194]; CLCNKA (BioGRID) [PMID 32296183]; CLTA (BioGRID) [PMID 35271311]; CNOT10 (BioGRID) [PMID 26186194]; COL8A1 (BioGRID) [PMID 32296183]; COPS6 (IntAct/BioGRID) [PMID 19615732]; CORO2B (BioGRID) [PMID 33961781]; CORO7 (IntAct/BioGRID) [PMID 24768539, 26186194, 28514442, 33961781]; CRK (BioGRID) [PMID 25814554]; CRMP1 (IntAct/BioGRID/HPRD) [PMID 16169070]; CRYAA (IntAct) [PMID 32814053]; CSTF3 (BioGRID) [PMID 33961781]; CTH (IntAct/BioGRID) [PMID 28514442, 33961781]; CTU2 (IntAct/BioGRID) [PMID 26186194, 28514442, 33961781]; CUL3 (IntAct/BioGRID) [PMID 20389280, 21145461, 24768539, 25619834, 28514442, 30190310 and 4 more]; DAPK1 (IntAct/BioGRID) [PMID 20389280, 25619834, 31279627]; DARS2 (BioGRID) [PMID 33961781]; DBH (IntAct) [PMID 32814053]; DCTN1 (IntAct) [PMID 32814053]; DCUN1D1 (IntAct) [PMID 21145461]; DDX27 (BioGRID) [PMID 33961781]; DMWD (IntAct) [PMID 32814053].
KLHL20 interacts with DNTTIP2 (BioGRID) [PMID 33961781]; DOK4 (BioGRID) [PMID 33961781]; DUSP21 (BioGRID) [PMID 32296183]; ECT2 (BioGRID/HPRD) [PMID 14668487, 17395875]; EIF2S2 (BioGRID) [PMID 26186194]; EMC2 (BioGRID) [PMID 33961781]; ENKD1 (BioGRID) [PMID 32296183]; ENTREP1 (IntAct/BioGRID) [PMID 26186194, 28514442]; EPAS1 (BioGRID) [PMID 21888897]; ERG28 (IntAct/BioGRID/HPRD) [PMID 16169070]; F13A1 (IntAct) [PMID 32814053]; FBXL17 (IntAct/BioGRID) [PMID 26186194, 28514442, 30190310, 33961781]; FCGR3B (IntAct/BioGRID) [PMID 26186194, 28514442, 33961781]; FGFR3 (IntAct) [PMID 32814053]; GAR1 (BioGRID) [PMID 33961781]; GBP2 (IntAct/BioGRID/HPRD) [PMID 16169070]; GFAP (IntAct) [PMID 32814053]; GFER (IntAct/BioGRID) [PMID 26186194, 28514442, 33961781]; GIPC1 (IntAct) [PMID 32814053]; GLE1 (IntAct) [PMID 32814053]; GRN (IntAct) [PMID 32814053]; GSN (IntAct) [PMID 32814053]; H2AC20 (BioGRID) [PMID 33961781]; H2AC21 (BioGRID) [PMID 33961781]; H3-7 (BioGRID) [PMID 33961781].
KLHL20 interacts with H4C1 (BioGRID) [PMID 33961781]; H4C11 (BioGRID) [PMID 33961781]; H4C12 (BioGRID) [PMID 33961781]; H4C13 (BioGRID) [PMID 33961781]; H4C14 (BioGRID) [PMID 33961781]; H4C15 (BioGRID) [PMID 33961781]; H4C16 (BioGRID) [PMID 33961781]; H4C2 (BioGRID) [PMID 33961781]; H4C3 (BioGRID) [PMID 33961781]; H4C4 (BioGRID) [PMID 33961781]; H4C5 (BioGRID) [PMID 33961781]; H4C6 (BioGRID) [PMID 33961781]; H4C8 (BioGRID) [PMID 33961781]; H4C9 (BioGRID) [PMID 33961781]; HDGFL2 (IntAct/BioGRID) [PMID 26186194, 28514442, 33961781]; HELZ (IntAct/BioGRID) [PMID 26186194, 28514442, 33961781]; HIF1AN (BioGRID) [PMID 26186194]; HMGN5 (BioGRID) [PMID 33961781]; HNF4A (BIND) [PMID 14988562]; HNRNPA1 (BioGRID) [PMID 33961781]; HNRNPC (BioGRID) [PMID 33961781]; HOOK3 (IntAct/BioGRID) [PMID 28514442]; HR (BioGRID) [PMID 32296183]; HSPB1 (IntAct) [PMID 32814053]; HTRA2 (IntAct) [PMID 32814053].
KLHL20 interacts with HTT (IntAct) [PMID 32814053]; ID2 (IntAct/BioGRID) [PMID 28514442]; IGF2BP1 (BioGRID) [PMID 33961781]; IMP3 (BioGRID) [PMID 33961781]; IPP (IntAct/BioGRID) [PMID 26186194, 28514442, 33961781]; IVNS1ABP (BioGRID) [PMID 25619834]; KIF1B (IntAct) [PMID 32814053]; KLF11 (IntAct) [PMID 32814053]; KLHL12 (IntAct) [PMID 30190310]; KLHL21 (IntAct) [PMID 30190310]; KLHL22 (IntAct/BioGRID) [PMID 28514442, 33961781]; KLHL24 (IntAct) [PMID 30190310]; KLHL26 (IntAct/BioGRID) [PMID 26186194, 28514442, 33961781]; KLHL38 (BioGRID) [PMID 32296183]; KLK6 (IntAct) [PMID 32814053]; KRBA1 (IntAct/BioGRID) [PMID 26186194, 28514442, 33961781]; LBR (BioGRID) [PMID 33961781]; LRIF1 (BioGRID/HPRD) [PMID 16169070]; LUC7L2 (IntAct/BioGRID/HPRD) [PMID 16169070]; MACROH2A1 (BioGRID) [PMID 33961781]; MACROH2A2 (BioGRID) [PMID 33961781]; MAP3K13 (IntAct/BioGRID) [PMID 28514442, 33961781]; MAP7D2 (IntAct/BioGRID) [PMID 26186194, 28514442, 33961781]; MDC1 (BioGRID) [PMID 33961781]; MECP2 (IntAct/BioGRID) [PMID 32814053, 33961781].
KLHL20 interacts with MINK1 (IntAct/BioGRID) [PMID 32707033]; MIOS (IntAct/BioGRID) [PMID 26186194, 28514442, 33961781]; MITF (IntAct/BioGRID) [PMID 28514442]; MTNR1A (IntAct/BioGRID) [PMID 26514267]; NARS1 (IntAct/BioGRID) [PMID 26186194, 28514442, 33961781]; NDUFV2 (IntAct) [PMID 32814053]; NEDD9 (BioGRID) [PMID 32296183]; NOC2L (BioGRID) [PMID 33961781]; NOC4L (BioGRID) [PMID 33961781]; NOL11 (BioGRID) [PMID 33961781]; NOS3 (IntAct) [PMID 32814053]; NRGN (IntAct/BioGRID) [PMID 26186194, 28514442]; NTAQ1 (BioGRID) [PMID 32296183]; NUDCD3 (IntAct/BioGRID) [PMID 26186194, 28514442, 33961781]; NUFIP2 (BioGRID) [PMID 26186194]; NUP35 (BioGRID) [PMID 33961781]; OSBPL11 (BioGRID) [PMID 26186194]; PAK1 (IntAct) [PMID 32814053]; PCDHGA5 (IntAct/BioGRID) [PMID 28514442, 33961781]; PCDHGA6 (BioGRID) [PMID 33961781]; PCMT1 (IntAct/BioGRID) [PMID 26186194, 28514442]; PDS5B (BioGRID) [PMID 33961781]; PDXDC2P (IntAct/BioGRID) [PMID 26186194, 28514442, 33961781]; PHF6 (BioGRID) [PMID 33961781]; PHYH (IntAct) [PMID 32814053].
KLHL20 interacts with PICALM (BioGRID) [PMID 26186194]; PIN1 (IntAct/BioGRID/HPRD) [PMID 16169070]; PIR (IntAct/BioGRID) [PMID 26186194, 28514442, 33961781]; PML (IntAct/BioGRID) [PMID 20389280, 21840486, 24487962, 25619834]; PNN (BioGRID) [PMID 33961781]; POLDIP3 (IntAct/BioGRID) [PMID 26186194, 28514442, 33961781]; PRIM1 (IntAct/BioGRID) [PMID 26186194, 28514442]; PRIM2 (IntAct/BioGRID) [PMID 26186194, 28514442, 33961781]; PRKN (IntAct) [PMID 32814053]; PRMT6 (IntAct/BioGRID) [PMID 23455924]; PRPS1 (IntAct) [PMID 32814053]; PWP2 (BioGRID) [PMID 33961781]; PYM1 (BioGRID) [PMID 33961781]; RAD21 (BioGRID) [PMID 33961781]; RALY (BioGRID) [PMID 33961781]; RANBP3 (BioGRID) [PMID 32296183]; RBM12 (IntAct/BioGRID) [PMID 26186194, 28514442, 33961781]; RBM15 (BioGRID) [PMID 33961781]; RBM25 (BioGRID) [PMID 33961781]; RBMXL1 (BioGRID) [PMID 33961781]; RECK (BioGRID) [PMID 32296183]; RELB (IntAct/BioGRID) [PMID 28514442, 33961781]; RHOA (IntAct/BioGRID) [PMID 26186194, 28514442, 33961781]; RIF1 (IntAct) [PMID 16169070]; RNF11 (IntAct) [PMID 32814053].
KLHL20 interacts with RPRD1B (IntAct/BioGRID) [PMID 28514442, 33961781]; SAFB (BioGRID) [PMID 33961781]; SAFB2 (BioGRID) [PMID 33961781]; SATB2 (IntAct/BioGRID) [PMID 26186194, 28514442, 33961781]; SERINC5 (BioGRID) [PMID 35474067]; SLC13A5 (BioGRID) [PMID 32296183]; SMARCA1 (BioGRID) [PMID 33961781]; SMARCA5 (BioGRID) [PMID 33961781]; SMC1A (BioGRID) [PMID 33961781]; SNCA (IntAct) [PMID 32814053]; SPAG7 (IntAct/BioGRID) [PMID 26186194, 28514442, 33961781]; SPRED1 (IntAct) [PMID 32814053]; SRSF2 (BioGRID) [PMID 33961781]; SSRP1 (BioGRID) [PMID 33961781]; STAG1 (BioGRID) [PMID 33961781]; STAG2 (BioGRID) [PMID 33961781]; STK16 (BioGRID) [PMID 32296183]; STRBP (BioGRID) [PMID 33961781]; SUPT16H (BioGRID) [PMID 33961781]; SUV39H1 (IntAct/BioGRID) [PMID 23455924]; SUZ12 (BioGRID) [PMID 33961781]; TARDBP (IntAct) [PMID 32814053]; TBL3 (BioGRID) [PMID 33961781]; TCEA1 (IntAct/BioGRID) [PMID 26186194, 28514442]; TFAP2B (BioGRID) [PMID 33961781].
KLHL20 interacts with TFAP2D (BioGRID) [PMID 32296183]; TMA16 (IntAct/BioGRID) [PMID 28514442]; TNPO2 (BioGRID) [PMID 32296183]; TOP2A (BioGRID) [PMID 33961781]; TOP2B (BioGRID) [PMID 33961781]; TRA2A (BioGRID) [PMID 33961781]; TRIM33 (IntAct/BioGRID) [PMID 26186194, 28514442, 33961781]; TSC1 (IntAct) [PMID 32814053]; TTR (IntAct) [PMID 32814053]; UBAP2 (BioGRID) [PMID 26186194]; UBE2M (IntAct/BioGRID) [PMID 28514442]; UBE2T (BioGRID) [PMID 33961781]; UBTF (BioGRID) [PMID 33961781]; USP20 (BioGRID) [PMID 32296183]; USP27X (BioGRID) [PMID 26186194, 33961781]; UTP14A (BioGRID) [PMID 33961781]; UTP15 (BioGRID) [PMID 33961781]; UTP18 (BioGRID) [PMID 33961781]; UTP4 (BioGRID) [PMID 33961781]; VIM (BioGRID) [PMID 33961781]; VRK1 (BioGRID) [PMID 33961781]; WDR3 (BioGRID) [PMID 33961781]; WDR36 (BioGRID) [PMID 33961781]; WDR43 (BioGRID) [PMID 33961781]; WFS1 (IntAct) [PMID 32814053].
KLHL20 interacts with XPO1 (BioGRID) [PMID 26673895]; ZBTB44 (BioGRID) [PMID 26186194]; ZC3H11A (BioGRID) [PMID 33961781].
KLHL20 is in a complex with CUL3 (IntAct/CORUM) [PMID 14681455, 20389280, 24959344, 29249570, 35580799, 37011832]; RBX1 (IntAct/CORUM) [PMID 14681455, 20389280, 24959344, 29249570, 35580799, 37011832].